# chloramphenicol

Organism: Homo sapiens
Source: DSigDB
Evidence: PubChem bioassay activity

Targets (2):
- ALDH1A1 (aldehyde dehydrogenase 1 family member A1): Potency 14.1254 uM
- TDP1 (tyrosyl-DNA phosphodiesterase 1): Potency 5.8048 uM; Potency 6.5131 uM; Potency 7.4993 uM; Potency 10.5931 uM
